Set: Trigonitis
Species: Homo sapiens
Database: Harmonizome dataset DISEASES Text-mining Gene-Disease Association Evidence Scores 2025
Set type: disease
Association: gene-disease associations from automated text-mining of biomedical literature
Measurement: association by text-mining

Genes (24):
- PGLYRP3 (peptidoglycan recognition protein 3)
- PGLYRP4 (peptidoglycan recognition protein 4)
- PGLYRP2 (peptidoglycan recognition protein 2)
- BPIFB1 (BPI fold containing family B member 1)
- RNASE7 (ribonuclease A family member 7)
- REP15 (RAB15 effector protein)
- PRSS3 (serine protease 3)
- S100A7 (S100 calcium binding protein A7)
- DEFB1 (defensin beta 1)
- VSX1 (visual system homeobox 1)
- PGRMC2 (progesterone receptor membrane component 2)
- UPK1B (uroplakin 1B)
- UPK1A (uroplakin 1A)
- PI3 (peptidase inhibitor 3)
- CHRM4 (cholinergic receptor muscarinic 4)
- CHML (CHM like Rab escort protein)
- FEZF2 (FEZ family zinc finger 2)
- SIM2 (SIM bHLH transcription factor 2)
- UPK2 (uroplakin 2)
- TACR2 (tachykinin receptor 2)
- UPK3A (uroplakin 3A)
- PDE3A (phosphodiesterase 3A)
- TNFRSF10D (TNF receptor superfamily member 10d)
- CHGA (chromogranin A)
